Organism: Homo sapiens
Source: Enrichr library UK Biobank GWAS v1
Set type: genes mapped to variants associated with a trait
Resource: https://www.ukbiobank.ac.uk/tag/gwas/

Genes (57):
ADGRL3 ADPRHL1 AGBL3 ALCAM ALDH1L1 ALG1 ALG13 APOB ARHGAP42 ARPP21 CABCOCO1 CAVIN4 CCAR1 CCDC33 CDH23 CDH7 DGKH DIAPH2 ELOA3DP EMB FAM133A FAT4 FGF10 FILIP1 GALNTL6
GDNF GNA12 GNPDA2 GRK7 HAAO HCN1 IFT140 INTS10 IRX1 KDF1 KLHL29 KLK6 KMT2D LAMC3 LINC02898 LMO3 MBOAT1 MGAT4C PAPPA2 PICALM PTPN9 RAP2A RASSF9 RERGL SAP18
SLC37A1 SLITRK1 TMEM164 WWOX ZNF644 ZNF683 ZNF860

Set: Right mean signal-to-noise ratio 4244 raw
